Organism: Homo sapiens
Source: Harmonizome dataset HPA Tissue Protein Expression Profiles (part 2 of 2)
Set type: tissue
Association: protein-tissue associations by differential expression of protein across tissues
Measurement: protein expression by immunohistochemistry

Low expression, continued:
CDKL2, GPAT3, MTARC2, GIPC3, PPM1K, ZNF639, C6orf52, RBMS1, DRC9, AP4S1, STK16, FOXK2, SAMD12, AGPS, IPO13, RELL1, FBXL4, MGAT3, KRR1, DESI1, CNMD, CYP27A1, GNAT2, ZP2, TPCN2,
IRS2, ITGA3, FNDC1, HTR3B, DCBLD2, ZNF626, CCDC14, SMCO4, COG4, CRAT, SIGMAR1, PSMA8, FAM78B, MYO3B, OSBP2, JHY, NENF, MED27, ANKRD20A2P, ANKRD20A4P, MAP7D2, CALCRL, HSPBAP1, ALG12, MAML2,
LINC02897, FBXW5, MAP6D1, COL23A1, GIMAP6, CAMK1, ARL13A, ELOVL3, POMGNT1, SPANXA1, SPANXD, SPANXC, SPANXB1, MAMDC2, ZNF318, PRC1, CTDNEP1, TMED10, ZCCHC7, CNOT1, PEBP4, ZNF480, HNRNPUL2, TPM4, FAM229A,
SLC11A2, ZFPM2, C4BPB, FIBIN, TGM5, NDUFB7, CTNNA1, SEMA7A, NADK2, DCTN4, TM2D3, PZP, PTPRM, ALDH6A1, DDIT4L, HGF, SLC38A11, LRP4, IQGAP2, MSI2, RABL3, VPS33A, VPS29, ACSS3, PRPF40B,
PLXDC2, ALDH3B1, SYNE2, COG7, PLA2G4A, HIPK2, C5orf47, CDKN2D, DLX3, CCNP, CCDC134, VAV2, LINC00254, EFNA3, EPHB4, SEL1L3, CPA5, USP45, PTF1A, NDUFS3, SHC3, CIMAP2, GINM1, TMEM139, CFAP70,
FHL2, CEP104, FRMD7, PLPP2, TUBE1, KERA, UBXN11, NADK, SZT2, SLK, ZFP41, TRPC4AP, DGKQ, SNX14, CARD6, ATP13A5, PCDHA4, TYSND1, SLC25A21, NAT1, ATP1A4, ABCB5, VWA1, TMEM222, CTNNA3,
KRTAP21-3, GFOD2, TMEM61, ASPDH, ZNF641, ABCB8, KLHDC3, FBXO38, MAP3K19, SUPT3H, CEP20, FERMT1, AADACL4, EMC3, ZNRF1, HPSE2, DCAF1, SLFN14, PLPP4, CNST, ATP10D, DPP9, SRP19, GPR153, SGPP1,
CCDC191, ATRN, LRRC18, PLEKHA4, BRD4, IL1R2, NLRP1, RTCB, ZBTB8B, DMRTA1, SENP3, TTLL13, ARHGAP12, MTMR12, ACAA1, PRMT8, QNG1, TXNL1, SNAP47, AS3MT, MAP3K9, TMPRSS12, ELF2, CD9, CTSO,
MTR, SCUBE3, YLPM1, GBA1, PTPN9, MELTF, EOLA1, EOLA2, C6orf15, PLEK2, PTPRK, ZRANB2, PRR5, ARRDC1-AS1, CYFIP2, PPIC, FAM229B, ARLN, ST7-OT4, ANP32E, RSPH3, TENM1, EMID1, PIERCE2, C1D,
METTL4, C18orf32, MARS2, KCTD18, ZNF76, TCP11L2, ELF4, ARMC1, SPRED1, ASTE1, PRR30, MYSM1, CARF, SH3PXD2B, DSCC1, POP4, LIF, PPIG, LRRC56, ZNF227, CHST2, LSM11, C6orf163, RESF1, LEKR1,
MRPL47, PBX3, DMRTA2, AIDA, TNPO2, NPY4R, ARFGEF3, PRDX6, SBNO2, TEKT4, CRTC1, ARID1B, ZNF891, JMY, SLC15A1, ARHGAP21, EXD3, CHCHD1, FAM47E, FAM47E-STBD1, MARK4, C16orf54, AKTIP, NAA40, CCDC7,
CENPL, RAB34, SEC24C, SLC25A11, SMG8, FAM120B, UBE3A, STKLD1, CDC37L1, STK32C, CNTFR, RUFY3, GNB5, SYDE1, EIF2A, PFN2, VAV3, ETFBKMT, FASLG, XYLT1, CDK2AP1, ZNF598, HAPLN3, KIF13A, SKOR2,
KIF20B, SLC17A3, APPL2, CALN1, COQ7, PPP2R2D, PPP2R2C, ATXN7L1, VIRMA, SRBD1, HEBP2, SSTR2, CDC26, TMEM88, CAMKK2, CD99L2, GPLD1, ZNF287, ABCG1, ACOX1, MTERF1, IGF2BP2, EDNRA, STXBP5, PTGFRN,
ATP9B, ISX, DPPA5, DKK2, ATRIP, HAP1, GRAMD4, WIPF2, SUCO, MAGEE2, GFI1B, C6orf89, RNF31, DUSP6, HSD17B7, CLCN2, NUDT9, UCK1, TFPT, BUB3, PDE8A, POLE2, ARL6IP1, LIG3, MNS1,
SKIL, ANGPT4, COMTD1, ECM2, ZNF366, PRXL2B, HMGA2, ZNF548, SPATS2L, NPC1, CTBS, RBBP5, RIMS1, LRBA, LOC102724038, AKR1A1, RSBN1L, PUS7L, TUSC1, DMP1, TTC38, FES, AGRP, CHST15, PWWP2A,
KCTD19, SELENOT, IGDCC4, ATP11AUN, DEFB133, PTPN18, MOB2, GOSR2, SLC22A25, SLC9A6, WDR91, SRCAP, CIAO2A, KCNMB1, NUBPL, ADGRB3, ZNF791, OSGIN2, DYM, DNAJB2, ZNF532, TMEM230, CHST12, PP12613, CYB5R5,
PPEF2, ANKRD50, GJB6, GOLGA6L4, WBP1L, ZNF577, EI24, AHDC1, LOC102724204, SOAT2, THYN1, LRRC43, LAGE3, KBTBD4, RNF139, QTRT2, FAM182B, ADGRF3, ARPIN, ADGRG4, NHERF4, ZBTB26, MMP11, KCNJ5, CLSTN3,
MRPL48, SPATC1, RPS28, KCTD9, TMEM64, TUFT1, SH2D4A, UBR2, CAPN6, CSF3, EML5, NUDCD2, AK8, GPD2, TMEM164, HRK, SAXO2, DSG2, HAND2, PNISR, MKKS, MIF, GMDS, ZNF768, LGR6,
LOC101930363, KRT38, SRSF6, PES1, ANKUB1, HTR2B, PPIAL4D, PPIAL4G, REEP6, LRIG2, NPIPB15, TMEM150A, CFAP263, CDC25C, ALKBH7, GAN, TTBK2, ASIC2, GPX3, SLC46A3, CCDC102B, TCL1B, CCDC86, NT5M, FN3K,
CRACDL, ABTB2, ATP8B2, GLI1, BAMBI, ANXA4, KASH5, SHISA5, PLOD2, OR10C1, ZC3H10, MEPCE, GBP7, PRPF3, FSD1L, M6PR, UTP25, CLSTN1, ARL6IP6, GDAP2, LRRC10, ADGRF1, NOSTRIN, ATP13A4, MT-CYB,
MC5R, SLC12A8, OBP2A, CHIC2, CHIC1, TUBG2, WDFY4, NEK7, SNIP1, ZIM3, ALOX5, SOST, FMC1, FCRLB, ODC1, TOR1A, ATP7A, RALBP1, EIF2B1, FBXW10, KRTAP22-2, KLF2, NAPEPLD, SH3PXD2A, R3HDM4,
ABHD8, OXER1, PSMC4, SLITRK2, DDX39B, ZNF516, CXCL14, RASD1, INHBA, HNRNPA0, LGR5, FDFT1, ICA1, MEOX1, DLX5, RHPN1, IRF2BP2, NHP2, HAND1, MYOM3, LOC113230, C12orf75, ACD, EIF5A2, SIX4,
PARPBP, TMSB15B, SAMD10, NOMO2, TMEM44, ZP1, WDR62, RPUSD4, RUFY4, TMEM204, PUS1, CLRN2, KPNA4, OTUD6A, IFT88, ADAM9, SLC30A5, HUNK, GOLGA8R, GOLGA8N, CEP70, SYCE3, HPSE, TRIM52, CWF19L2,
PTP4A2, CCDC68, GRIN2C, SBF2, LINC01554, MRPL14, HOXC11, PPP1R37, ALPL, RASD2, SPZ1, TMEM38A, MPEG1, LSMEM1, BSX, MAGEB4, SVIP, SLC9D1, SMPD1, KLHL31, CRABP1, ECHS1, FAM9B, NPB, SLC16A12,
TM7SF3, MAGEB17, HERC3, COPG1, PLEKHA1, C1orf94, XAF1, UQCRH, FAM222A, TMEM62, STEAP2, ZNF667, ABCC9, PPIE, NBEA, CSTPP1, VWA3A, ZNF500, CFAP53, STS, GLRB, GAD2, RWDD4, NGB, GK5,
ENOPH1, SRSF7, TRMU, UBE2U, NUDT16, FAM25C, FAM25A, BCAT1, LBH, PSMA2, TBC1D22B, C1QTNF2, BIRC8, CLPX, PALM, ZBTB7A, C10orf95, ANKRD34C, PIR, CST3, RNF32, MPHOSPH9, LAMB4, IBA57-DT, GUCY1B1,
PTHLH, ASH2L, TMEM38B, CYP46A1, COL11A1, TP53AIP1, ARHGAP22, TOB2, NPFFR1, DCTN1, LIMA1, GPR158, PRKN, CIAO3, FFAR4, ETF1, ATXN7, ELMOD2, MET, TAS2R42, SNU13, AFDN, USP32, UBD, NECTIN1,
TET1, IRX1, DTX3, NBAS, CBR1, FIS1, ICA1L, MICAL2, SCD5, FTSJ1, CFAP52, EPHX4, SEMA3C, TCHP, ZSCAN23, C5orf58, MTCH1, CLDN9, CLDN6, BTG1, CYBRD1, FAM199X, ARHGAP33, FAM180A, SMDT1,
TREM2, KDM1B, MID2, PLXNB2, BDKRB1, STAP2, GGN, NUP188, MSANTD2, HPN, DNAJC18, C22orf15, DHX58, SMYD2, GFRAL, ZNF462, TNFRSF10B, PRSS40A, RPS6KL1, CEP44, ERLN, YAE1, PCED1A, DPM1, ESD,
RPLP0, UEVLD, BICRAL, EXOC3L1, CRAMP1, NLRC4, ELP3, ORC1, CRTC3, PGLYRP2, NSMCE4A, PSTK, LRRC15, GAB4, SNX4, UFC1, MRPL39, TRPV1, SHPK, CCDC93, TYW3, CPT2, ZNF320, RP9, NDUFB1,
MTCL2, KTI12, NRSN1, CLHC1, SLC25A1, TBX10, ZNF688, THRB, SIGLEC9, ADORA3, NUDT22, ATF3, BICC1, TMEM125, NAA25, CLGN, RGL2, COMMD3, RHOU, NELL2, PIGH, REEP5, DRC5, ADARB1, SAMD4B,
ZIK1, MGAT4C, HCK, FOXP2, DHRS12, ISY1-RAB43, METTL16, TENM3, CLASP1, DRAM1, CEP192, SERPINF1, ZNF34, TM2D2, NSF, LRRC55, TAFAZZIN, MPL, ORAI3, DEPDC1, KLHL15, SMARCAL1, FAM231A, PRAM1, FAM231C,
STX12, SLC16A7, TMX1, GPR62, STAU1, SOBP, TC2N, SLC67A2, PHF21A, GUK1, ZNF260, RPS15A, ARHGEF25, RASSF9, KCNN3, EIF5B, SLC35F5, USP12, USP46, GCK, C1QTNF12, PGK2, UVSSA, GPALPP1, LINC01164,
OPRK1, TRNAU1AP, FAM53A, LMF2, SH3TC1, SPRING1, REV1, DEPDC4, APOOL, SUOX, RBM4B, SKA2, KANSL2, ACTMAP, FANCC, ZSCAN21, MAN1B1, POLR1F, KAT6A, TRIAP1, ADAM23, SLC35F4, PTCD2, TYW1, CCDC59,
SLC60A2, TXNRD1, PCDHB14, REXO1L1P, ANK3, CCDC110, ELMO3, KHDRBS3, PXT1, TMEM175, RNF170, KIF1B, WWOX, CYB5D2, IFNLR1, FTH1, FTMT, BATF2, TNK1, KCNRG, FAXDC2, ABHD11, AK9, SLC9C2, YIF1B,
CEP170B, GMNC, PKP3, EDEM3, CDH18, NIPSNAP2, IL5RA, IKBIP, FECH, LOC102724825, PPM1H, ANKRD7, SLC10A7, DOK7, PHF12, IRF2BP1, CCDC171, CHM, USP53, OGFOD3, KIAA0319L, CIMAP3, RNF220, SCN3A, COQ3,
IGSF11, SH3RF2, CWC15, GPR108, IFT80, EIF4A3, ALDH7A1, RBM12B, ATPAF1, RER1, CTNND1, ISY1, TXNDC8, SCARF2, ADAMTS9, GCNT7, RRAGC, PAPOLG, JAZF1, RAB14, SLC30A6, HCFC1R1, LHFPL4, SLC6A15, GID8,
DDX39A, STARD6, NAV1, SCAPER, PRELID1, GJA10, WDFY1, ATP1B3, KLHL7, PDCL2, WHAMM, TRAF6, ARAP1, YJU2B, ATP1A1, CCDC6, KRT9, SNAPC4, JMJD4, MBLAC2, CAPN12, FAM20A, CEP63, CCDC180, ZNF470,
DCUN1D2, CRACD, APBA1, NIT1, SLC6A20, POR, ADD2, TMEM156, KPNA3, SACK1B, C7orf57, STX19, MCCC1, ASB15, RAB23, MRS2, EIF5A, PMFBP1, LPCAT4, APOBEC3D, TGFBR3, NUP62CL, SCYL2, MIRLET7BHG, SRFBP1,
TFB2M, COL9A3, DENND4B, RBBP6, VAMP5, SUSD3, PRDX3, PLAC9, H2AP, TBP, BIRC2, ADGRG7, GPR19, ECE2, LRRIQ3, CRISPLD1, PDE1C, DUS4L, ACADVL, ELK4, SMC6, MLLT1, AJM1, RPL13, OR4X2,
MAPRE3, TSPAN13, DHDDS, BRCA2, RREB1, C2orf15, DMRT2, SNF8, DDA1, KANSL1L, ZNHIT6, SHISAL1, VRK2, SNX7, AGGF1, HECW1, HSP90B1, SAT2, FXYD3, C15orf32, ITPA, SYS1, RHBDL2, TTI1, MMP16,
TJP2, C19orf38, GOLM1, AVL9, GRP, MARCHF10, GRK3, NRSN2, LENEP, CCN1, TRAPPC14, AARD, SLC36A1, CADM1, ACSL6, LRRC45, PALMD, TNFSF15, COA7, UBC, FHIP1A, QTMAN, NTN1, NCSTN, TMEM138,
MCOLN2, PIKFYVE, LRRC31, ACBD5, MIGA1, SWT1, TM9SF3, P2RY1, PAQR7, CAND2, KCNT2, ENPP5, JADE3, CTXN2, NPIPB9, SLC30A7, GTPBP2, ELK1, SALL1, VPS35, YPEL4, RECQL4, VSIG2, ABCG5, ZFP42,
DRC7, MARCHF8, STYXL2, ZNF333, LZTS2, PEG3, ARHGEF39, EIF3L, ITGA1, NFIC, TMEM245, ITGA11, ZNF347, ZNF414, GASK1A, PRDM2, PPP1R26, MIEF2, VDAC3, ISG15, SULF2, PHLDA1, TRIM41, XBP1, EMILIN2,
SPATA20, WDR45, TMEM67, HMOX2, RAI14, WDR33, ZNF572, SLC23A3, RXFP3, MFSD6, GKAP1, SUPT20H, NDUFS4, ALKBH8, GIMAP5, TMEM263, CEMP1, RAB32, UNC50, ZNF655, TDRKH, TRIM28, LCOR, RO60, MCCD1,
ICMT, NDUFB4, DGAT2, CLCA4, CCDC71, TMTC3, GCSAML, MYEOV, NID2, LINC02907, GSG1L, ARHGAP11A, PEX11B, NPAS2, CDON, CPD, APLNR, CCDC83, GSDMB, MID1IP1, RAB17, SLC19A3, IQCJ, KLKB1, PLA2G2A,
NLRP10, NLRP5, ISLR, BCLAF3, C17orf75, PFKM, HEPN1, TANGO2, BAIAP2L2, LOC81691, PDE6D, TRAM1, NDUFA3, LINC03040, ZNF623, ACSM4, RCN3, SLC10A4, ZNF529, TLE1, CCDC170, KLHL20, KCTD17, ODAD1, SASS6,
MGAT2, MRC2, L3MBTL3, ASIC4, KLHL11, SLITRK6, TCOF1, MAP2K3, C6orf141, QRICH2, AHSA2P, SMARCA2, CDH1, IRAK3, SPATA13, PEBP1, AKR1C3, ASCL3, SCRIB, CNN3, TGDS, TGM6, PHF19, NOL4L, BCORL1,
CDCP1, BSPH1, MACO1, RTL8B, RTL8A, RTL8C, ID4, NBR1, ZNF576, COL24A1, DEMA1, BUB1, METTL24, ZNF282, ALDH1A3, CHTOP, SLC2A10, C8orf58, RINT1, SPMIP8, VANGL1, CCDC186, BCKDHB, LDOC1, PPWD1,
TMEM234, HOMEZ, NGRN, RABEPK, KMT2D, PDE8B, RARS1, ZNF19, ADCY6, OTP, LMNB2, PPP1R11, NME8, ZNF547, CDAN1, PNKD, NUDT7, FHIP2A, CCDC13, ACOT2, ACOT1, RAB3D, ZMPSTE24, LOC148413, SEL1L,
WWC3, CRCP, PROZ, CNTLN, CTHRC1, MAPK15, C22orf23, CYGB, GANAB, C10orf88, GBP3, L1TD1, ARGLU1, TRIML1, MORN4, ACOT12, TMEM94, MPC2, OMA1, TRRAP, PTTG1IP, MTRF1L, COL5A3, WWC1, SMOX,
NRDE2, BCR, PBDC1, TRMT13, METTL18, SORCS3, SCN3B, TNN, TIGD6, TSPAN6, DPY19L4, MEIS3, HECA, APEH, PAQR9, C5orf24, ADCY2, IL15RA, OTOR, GPR152, NOB1, DSE, LMNTD1, LIMK1, RPGRIP1,
THRSP, MIDN, PIK3CB, BMERB1, OR5T1, RPS27A, ZNF513, CNOT12, CHMP1A, CMSS1, ZNF317, DBT, HS1BP3, DDTL, DUOXA2, ZRANB1, MLF1, OAS2, ZBTB24, CWC22, DSN1, TROAP, SS18, ALG9, LOC102723473,
NME9, F2RL1, ITGB7, KCND3, MSX1, PSKH2, EPB41L1, ANGPTL5, NXPE3, ABHD4, DHX57, TSLIG2, C18orf54, SLC33A1, CLDN5, PTGDS, TRUB1, SNX17, ACO1, TSPO, WDR87, ZNF354A, RNF145, AMBRA1, REV3L,
EPHA10, ZFP91, CYP20A1, MRPL32, C8orf82, FKBP7, RAB41, ST7, ZNF540, DNAJC24, ZBED5, TMEM47, ZCWPW1, TNRC18, IFNG, MAP3K6, GABRB1, SLC5A5, SOCS6, TRMO, ZNF248, CDKN2AIP, ZNF749, CYB5D1, PPCS,
RANBP6, NOL4, EEIG2, ZNF750, MAP9, ZNF783, RORA, PCOLCE, CA14, HCFC1, COX6A1, PTPN20, DCUN1D1, PDRG1, PPP1R10, MARK2, CHST7, SYTL3, PIK3C3, G6PC1, MAU2, MYLK3, TMEM143, SRRM5, PGM1,
HSFX2, MFNG, GTF2F1, UXS1, ABCA10, RPP30, RAB11A, BTBD3, RNF8, HIVEP1, KATNBL1, CFAP141, SLITRK5, OR51T1, MMP25, CCDC112, SLURP1, ABITRAM, NR1I3, OAS1, EXOSC2, PPP1R3C, MKS1, SF3B6, GPN3,
SPDYE4, KLF3, RRS1, SERPINB5, SEC24D, TRUB2, OTUD1, ITM2B, HPS6, TSPAN4, RB1CC1, DTNB, ZNF782, MKNK2, NUFIP2, SSTR1, KCNJ12, H1-8, ZUP1, CKAP2, DIS3L2, DHX32, TXNDC12, PDC, P2RX3,
GNRH1, GAL3ST4, ANAPC16, MED21, TLR3, TRIM67, SIGLEC7, TPX2, REST, UQCRQ, CSNK1G1, TNFSF14, VASH1, CCNI2, CHST9, VAPA, IGSF1, ACSS2, TRIM61, KCTD20, TMEM168, HEMK1, MINDY3, PDE4DIP, CHMP4C,
BCL9, ADGRA3, HMGCS1, NMS, C19orf47, ITGA6, AMDHD1, PSMA3, STOML3, NEK4, DENND5B, RNF39, NEDD9, ZNF704, STARD7, PPP1R3B, NOX1, PPARD, PITX3, ZNF75A, MRPL17, GRHL2, LYPD6B, SUMF2, NAP1L3,
ALDH1L2, ABCC3, NLRP14, GRAPL, RIPK1, TERB1, ACVR2B, TACC1, SRPK3, PRSS27, CCDC160, TENT5A, SLC39A6, PRSS57, AP3B1, BZW2, CLCC1, MIEN1, NHLRC2, TARBP1, IFT56, IFITM5, GPR50, TTC22, PTPA,
ATG101, KLHL8, MYH10, PODNL1, SARS2, YIPF7, GIPC2, MINDY4, COL13A1, TEX35, EHMT2, GLRX, LOC100129603, PTPRT, SLC24A3, C8orf34, GGT7, ANKRD39, NAB2, NKAIN4, RABL2B, DNAJB1, XPO6, ANKZF1, KIF21A,
YPEL1, YPEL3, YPEL2, NDEL1, CEACAM16, PDK4, ETV3, HS6ST3, KCNA10, WBP11, USP6, LSM14B, RILP, EPB41L4A, GPR180, BMP4, EMSY, STAC2, NTN4, GABARAPL1, ESPNL, PRR11, MROH7, SPATA6L, ASXL3,
FGD4, LINC01599, EBAG9, ZNF490, ORC4, SRP68, RNF175, FAM185A, CHPF2, CAB39L, ADGRG3, RMDN3, MAPDA, MEGF10, PXDNL, NELL1, ACSF3, ZNF286B, RGS16, CEP126, XPC, PTER, RNF26, CRTAM, SLC27A6,
ZNF674, RBM47, BPNT1, USP33, DGLUCY, NXPE2, MRPS5, VN1R4, TRIM55, SLC7A2, SMPD4, ARSB, SH2D4B, VPS9D1, CA11, WT1, ZC3H3, FBXO33, STX2, SEMA3F, SFRP5, UBE2K, LOC102724615, JAML, TRIM15,
ANAPC11, ZNF185, TNFRSF11B, HIC2, DEPTOR, DIP2C, BCL2L15, NQO1, TIGD4, DOP1A, DAP, GMFG, GMFB, PSMB6, LMO2, CNOT8, POLR3B, GRIP1, KSR2, LRRC37B, MAGI3, IFT81, IQCB1, BPIFB3, REX1BD,
NMRAL1, ARHGEF35, SMPD3, JPH2, ERI3, GNAI1, C7, TEKT1, IQCC, C21orf58, LOC101060817, TJP3, CCDC144A, GPR176, HSD17B14, VIP, ZNF574, FAM13B, CPSF7, STX16, TMEM98, MINDY2, LDLRAD2, POU6F2, LINC01545,
LOC100507855, KLC4, ATOH7, CCDC106, SPG11, ZNF580, LUZP2, C5orf52, SLC45A4, TTLL7, CNNM4, CCDC70, NDUFA12, SMAD2, MRTO4, CMPK2, KDM6B, EVA1B, SSX2IP, NPDC1, SOX8, SLAMF9, ACAA2, RABL2A, CRTAC1,
PCCA, SLC30A1, ORC3, CECR2, FHDC1, GTF2H3, BOD1, BOD1L2, SLC5A12, NCLN, ZNF610, B4GALNT2, SPSB2, NDUFV1, SLC75A1, ETAA1, DIAPH3, ARHGAP32, UQCC4, FERRY3, B4GALNT4, CBLB, SULF1, MAGEE1, GPT2,
GCAT, PDXDC1, C1orf141, CFAP161, ABCC10, POMT2, DNAH1, OSGEP, ZXDB, ZXDA, INTS6L, WDR24, NOX5, NT5C2, TSEN15, RPS16, BCAM, UCN, TFAP2D, YARS2, USP21, VWA5A, SLC37A4, IMPACT, CCDC178,
NAT8, GALNT16, ZSWIM6, QTGAL, IFI44L, MOGAT1, KBTBD8, CGN, C11orf68, NUTF2, LZTS3, PPP2R2B, PHYKPL, ZCCHC2, GATB, CD300E, SYT15, ADCY10, SMCO3, SPRY3, STOX1, HSBP1L1, PRXL2C, ST3GAL6, CSTF3,
VSIG8, TMEM181, HTR1E, ZNF665, MRGPRE, GPRC5C, PIWIL3, ILDR1, CALU, TEDC1, SPTBN4, DDX17, UGGT2, LATS1, TM6SF1, ZNF790, EPCIP, VTA1, ZFP3, ZNFX1, C1orf220, ALCAM, MAF1, BMPER, PXYLP1,
NWD1, SIGLEC14, ZNF10, ZNF217, MAP3K20, ARFIP2, PICK1, LRRC17, POFUT3, EID2B, FUT6, FUT5, FUT3, MND1, GALNT12, GALC, CD47, SCP2D1, SPTBN2, NOM1, RIC8A, SNORA63, LDLRAD3, PEAR1, MITD1,
LSM5, RABL6, RHOBTB3, ACSM6, KATNA1, ANXA2R, ACTR6, ACAP3, MPC1, SECISBP2, SLC25A17, POFUT1, GGT6, JUP, PPP6R1, NXNL1, SOWAHB, FOXRED2, PRSS48, HPDL, SHROOM3, STAC, MAB21L4, CLDN3, DMAP1,
ARL8B, ACAD8, MCRS1, NINL, CCDC158, PARS2, CCDC28B, TMEM237, ZNF251, MIB1, TSHR, PRR29, CISD2, EPN3, PCDH11X, SHISAL2A, UNC13A, FAM53B, ARHGAP44, KPNA5, LYSMD3, UBAC2, KLF9, ACSS1, BLVRB,
IFI44, CBLC, NQO2, LDAF1, GDPD2, ARHGAP39, HEMK2, TSPAN31, DELE1, GNB1, GNB3, GNB2, AGO2, KCNJ8, SNRPD2, RPAIN, HIVEP2, PEAK1, RBM46, PNMA2, MYO7A, BET1L, BAG3, XKR9, GJB2,
KLC1, NAP1L1, SUMO2, KCNE5, CRPPA, COPZ2, ZDHHC23, OAT, SUFU, HTR1F, SNX10, DEFB125, SLC7A5, PSMD8, BOLA3, TBC1D25, NAT10, C2CD2L, MPND

Gene set: lymph node
Any of the rounded masses of lymphoid tissue that are surrounded by a capsule of connective tissue, are distributed along the lymphatic vessels, and contain numerous lymphocytes which filter the flow of lymph. (BRENDA Tissue and Enzyme Source Ontology, BTO_0000784)
